Organism: Mus musculus
Source: MSigDB 2026.2.Mm, Mammalian Phenotype Ontology

Members (7):
- Adgrg6 (adhesion G protein-coupled receptor G6)
- Adm (adrenomedullin)
- Ash1l (ASH1 like histone lysine methyltransferase)
- Calcrl (calcitonin receptor-like)
- Greb1 (gene regulated by estrogen in breast cancer protein)
- Tlr3 (toll-like receptor 3)
- Tyrobp (TYRO protein tyrosine kinase binding protein)

Set: MP_ABNORMAL_POSTIMPLANTATION_UTERINE_ENVIRONMENT
failure of the uterus to undergo the changes necessary to support pregnancy following implantation of the embryo
Exact source: MP:0009669
